Set: CEP170
Species: Homo sapiens
Database: Harmonizome dataset Pathway Commons Protein-Protein Interactions
Description: centrosomal protein 170kDa. The product of this gene is a component of the centrosome, a non-membraneous organelle that functions as the major microtubule-organizing center in animal cells. During interphase, the encoded protein localizes to the sub-distal appendages of mature centrioles, which are microtubule-based structures thought to help organize centrosomes. During mitosis, the protein associates with spindle microtubules near the centrosomes. The protein interacts with and is phosphorylated by polo-like kinase 1, and functions in maintaining microtubule organization and cell morphology. The human genome contains a putative transcribed pseudogene. Several alternatively spliced transcript variants of this gene have been found, but the full-length nature of some of these variants has not been determined. [provided by RefSeq, Jul 2008] (NCBI Entrez Gene Database, 9859)
Link: http://www.ncbi.nlm.nih.gov/gene/9859
Set type: interacting protein
Association: protein-protein associations from low-throughput or high-throughput protein-protein interaction data
Measurement: association by data aggregation

Genes (605):
CYP2U1 CEP170B PDLIM4 ABCD3 HSD17B4 DENND3 RAB11FIP5 TSC2 CNOT11 HOXB5 PPFIA1 IMMT TSG101 CALCOCO2 FAF2 PLEKHA5 SMARCA5 HDAC7 KNSTRN RAB11FIP2 GARRE1 YWHAE ARG1 DDX24 ABLIM1
FASTKD1 SORL1 LGALS7B STK3 CTBP1 CSMD2 CRTC3 PRR11 EHHADH SUCLG2 CDC42EP1 UBC AHNAK2 MS4A5 MCTP2 TAF2 HSPA9 KANK2 HSPA8 PDHA2 PKP2 MTREX ZFHX3 PREX2 SNX19
TBC1D4 PPP2R3B NAV3 MCF2L2 ALPK3 VPS28 ANLN RBM10 DYNC1H1 MFGE8 RPS27L LGALS4 LARP1 PLEKHA6 NCOR1 ATAD3B MRPL14 TENM2 MOGS REPS1 NEURL4 DNAH8 IRS2 RALGAPA1 SVIL
H2AC4 BUB1 TMEM131L DOCK7 SIRT7 ABRA TEX2 MAST2 PCBP1 CLINT1 ATM USP8 PAK4 NDEL1 XDH POLG ATP2A3 PSME3 RUNX1 KLC4 DCAF11 MUC5AC MIPEP PPIP5K2 BLTP3B
TRABD2A TPM3 FN1 KNDC1 ACACB TUT4 RPS16 CCDC47 RAG1 VPS33B RPL26L1 RBM39 IK MAP2K1 FOXO3 ACBD5 UQCRFS1 KIAA0319 CRTC2 EXO1 MAP3K5 TNPO1 RICTOR POLR3A AGO2
DISC1 ZZEF1 UBA52 AIFM2 HERC2 ATP5F1C PKM PPM1H HNRNPA1L2 ASPM PCBP2 DDX47 WDR62 STAM MATR3 MYH9 NOMO2 UBTF EXOSC1 IKZF2 QPCTL TPP1 RUNX2 SHE SLC25A10
CAMKK1 IGF2BP2 RBFA RACK1 RAD50 YWHAG DCAF1 ANKRD17 NFIL3 CLSTN1 CNOT4 CROCC CPSF2 TNKS2 CLASP1 COPS5 BRAF LUZP1 LIMA1 YAF2 MUC3A MCM4 CLEC11A RALY REEP4
RPRD2 RPP30 MICALL2 ZBTB18 SERPINB6 SAMD9L ZBTB40 TRPM1 GEMIN6 RAB11FIP1 USP10 CBL HAUS2 OTUD4 DYNLRB1 FOXC2 SCO2 TTC28 MTMR12 TMPRSS11A ZFP36L2 BRD10 GIGYF2 LRRFIP2 CACNA1G
HNRNPC RBBP7 DENND4C GSK3B LOX PRG4 PRRC2A TUFM KARS1 NAV1 H1-1 CCDC6 RANGAP1 SH3PXD2A PHF6 KIF12 CFTR SMN2 CBFB C4A NELFA LBX2 TMOD3 CDK1 TP53BP2
TUBA4A TUBGCP3 SPEG SAMD4A NCKAP1 PCM1 DENND6B PI4KB TMEM11 HCLS1 IL1B MIDEAS LMO7 MAST4 RANBP2 TBC1D5 GAPVD1 PITX2 H2BC14 COPS8 CAVIN1 NUP93 CNTN5 DDB1 CYBA
DMTN SGO2 TANC2 SH3BGRL2 H2AZ1 SPATA31E1 MUC2 KIF1C MUC13 NLRX1 CDH1 SEC11C SDHA HOXA10 BAHCC1 MAP3K1 SNRPD2 PDCD6IP KIAA0930 TDG PSMA3 MAP7D1 PARP8 WDFY3 XKRX
CEP170P1 DAB2 TNFRSF18 TUBB3 KIF20B INSM1 DPM1 ABCB10 NADK ARID4B SPATA31H1 RAPGEF6 CALD1 POP4 SACS CDC25C EPB41L3 PPA2 SMTN RALGPS2 MARK3 NCOR2 TXN CDK16 PTPN13
CSF1 RIMS2 ZNF586 PLOD2 TUBGCP2 MAX AURKB RAF1 YWHAH AGK SYNE1 LIMS1 SORBS2 PLEKHA7 NRXN3 AP1B1 SBNO2 VAV2 PDZD2 SEC31B PCYT1A ZNF354B AJAP1 TNR DIP2B
DOCK11 VPS37C SHANK2 PHF20 COPS2 IRS4 PIK3C2A GNAI2 AMPD2 DCAF8 RCOR3 SRGAP2 ETV6 SIPA1L3 R3HDM2 AGPAT1 ITGAL KALRN LRPPRC MYC KLF10 DACT1 CSPP1 OPHN1 PABIR2
MTRF1 ZNF740 HIRA MYO18A ZC3H18 SHKBP1 PSMC1 FRMD6 SERPINH1 MAP3K2 LCN12 NAV2 COMT ZCCHC8 MYO1C DPY19L3 PRKAR1B SDK1 XYLT1 MRGBP USP54 MYO1D KIF25 BPTF GPR158
PGD PHLDB2 NAIP SUCLG1 FRMPD4 PFKFB2 MRTFA CKAP4 SORBS1 GTF3C4 CLTA BICRA SAMD4B PAN2 CCM2L IL1RAPL1 ZC3H7B RIN3 CAVIN3 ST6GALNAC6 DDX20 CFAP91 VIPAS39 ERP44 RRP1B
GRIP1 SPAG5 PALD1 CNMD FAM117B LGALS1 ATAD3A KCNG3 EIF4E2 ABCA1 NRF1 ABCA9 UNG BRWD1 NPC1L1 LRP1B PTPN14 YWHAQ BAIAP2 JUN SETX TPH1 ZNF541 CEP57 GIGYF1
MAP2K2 R3HDM1 NPTX2 DDA1 KLC2 ANKHD1 PLEKHH1 ACTC1 CDK18 TPD52L1 PLD2 CFL1 SH3RF3 DENND1A EPS8 ARID5B PADI2 H3-3A CDK17 CD59 TBC1D22B NRDC ETV3 TBC1D1 WIPF1
CENPV KIAA1671 CDC26 TBC1D22A YWHAB MATN4 UBA1 EPC1 EDC3 TBL2 AHNAK DENND4A CLASP2 TULP3 IL16 DPY19L1 FZR1 CUL4A PTBP1 NEDD4L DUSP15 FLNA HDAC5 COPS4 HGS
PUM1 AMOTL2 HDAC4 SACK1B RFX7 ADNP HAT1 TRAK1 GOLPH3 HCFC2 KIF4A EPCAM SQOR IQCE ARHGEF2 BAD DNAJB12 IL4R CTR9 RPS21 FANCM GNA11 DYNC1I2 EP400 HSPB1
RPS2 MARK2 SHROOM3 MAGEB10 DHX58 PSMD2 CYLD GEMIN7 NPR1 TRIM32 ATP5PO GFPT1 FZD10 FLOT2 MFHAS1 ARAF CDV3 ABCB1 EVI5 NCKIPSD IKBIP ZNF703 OBSCN HADHB DIRAS2
LMNA TRAP1 FERMT3 TNS2 KMT2A DYNC1LI1 HK1 RRM1 MAP3K7 MED12L ARSB GABRR1 ZNF106 KIF3A PFDN2 ACACA PML MTCH2 ELFN1 AGAP3 KIFC3 SNAPIN AGPS CDK5RAP2 ATP6V1D
BEGAIN FBXO28 PPP1CA SDF4 KIF1B TMEM160 AP4B1 RBFOX2 YWHAZ ERBIN SMYD4 PLA2G4A SH3RF1 GEMIN5 CEP55 MARK1 GEMIN2 WNK1 DDX6 TRRAP ANKRD13A FOSL2 RASAL2 ROBO2 GEMIN4
ADAMTS20 TTN MAP1A ARFGAP1 NDUFS8 PDS5B KSR1 NUP98 SMC6 MAGI1 PPP2R5D HNRNPA1 SNX9 MLH3 MIB1 SSBP1 TUBB6 RTKN SNRPF NF1 COPS3 GPS1 USP36 PPFIBP1 CYFIP2
USP48 COPS6 CHAF1B DDX51 NELFB
